# status asthmaticus

Organism: Mus musculus
Source: Rat Genome Database disease ontology annotations
Evidence codes: IDA direct assay; ISO sequence orthology

An acute asthma that is characterized by an acute episode with a progressive severity that is poorly responsive to standard therapeutic measures, regardless of disease severity or phenotypic variant.

Genes annotated directly (4):
- Ifng (interferon gamma): resistance, IDA PMID:20817868
- Il1b (interleukin 1 beta): ISO PMID:9927362
- Il5 (interleukin 5): ISO PMID:10934091
- Mpo (myeloperoxidase): ISO PMID:10731862

Identifier: DOID:9362
Synonyms: Asthmatic Crises; Asthmatic Crisis; Asthmatic Shock; Asthmatic Shocks; asthma with status asthmaticus; severe asthma attack
Parent terms: is a acute asthma
